Organism: Caenorhabditis elegans
Source: WormEnrichr library Coexpression Predicted GO Biological Process 2018
Set type: genes predicted for the term from their co-expression with genes already linked to it

Genes (200):
acy-3, aex-3, afd-1, ain-2, ajm-1, alg-1, apa-2, apb-1, apl-1, asd-2, atf-2, atg-2, atgp-1, B0198.3, bicd-1, blmp-1, C17H11.6, cam-1, casc-3, cbp-1, cdh-3, cdh-4, ced-11, ceh-20, cfi-1,
chd-3, che-3, cnt-2, crb-1, csk-1, csnk-1, cst-1, cst-2, daf-1, daf-19, daf-8, ddr-1, deb-1, dep-1, dgn-1, dlg-1, dlk-1, dpy-22, dpy-23, dpy-27, dre-1, dsh-1, dyc-1, dys-1, ebax-1,
egl-10, egl-15, egl-19, egl-27, egl-30, egl-44, egl-8, elks-1, epc-1, epi-1, eps-8, exc-4, exc-5, exc-7, F14B4.1, F43B10.1, F54D1.6, fmi-1, frm-1, frm-2, frm-3, ftt-2, gap-2, gck-4, gei-4,
gid-2, gldi-7, gpb-1, grdn-1, grh-1, hbl-1, hda-4, hif-1, hlb-1, hlh-30, hmr-1, hsp-3, ina-1, jac-1, jmjd-3.1, jph-1, kal-1, kin-20, klc-2, kpc-1, lam-1, lam-2, ldb-1, let-2, let-526,
lgl-1, lin-14, lin-17, lin-59, lit-1, lrch-1, lrk-1, lrp-2, madd-2, magi-1, mig-10, mig-15, mig-6, mrp-1, myrf-2, nab-1, ncl-1, nhr-25, nhr-3, nsy-1, ogt-1, pac-1, par-1, pat-2, pha-4,
pkn-1, plx-1, plx-2, pmk-3, pptr-1, pqn-80, pros-1, pry-1, ptp-3, ptrn-1, puf-9, rbc-1, rgl-1, rho-1, rpm-1, rrc-1, sam-10, sax-3, sax-7, sca-1, sdn-1, sdpn-1, sec-16A.2, sek-1, sem-4,
set-16, set-30, shn-1, slo-1, sma-1, sma-9, smp-1, snf-1, soc-2, sor-1, spc-1, sup-12, sup-37, syd-2, syg-1, syg-2, T04B8.5, ten-1, tln-1, toca-1, tol-1, tsp-14, tub-2, uggt-1, uig-1,
unc-112, unc-16, unc-33, unc-36, unc-44, unc-45, unc-5, unc-53, unc-6, unc-68, unc-70, unc-73, unc-82, unc-83, unc-84, vab-10, vab-3, vav-1, ver-3, Y67D8C.9, zag-1, ZC190.4, zfh-2, zfp-1, zoo-1

Gene set: positive regulation of distal tip cell migration (GO:1903356)
